# brain (part 3 of 3)

Organism: Homo sapiens
Source: Harmonizome dataset TISSUES Text-mining Tissue Protein Expression Evidence Scores
Set type: tissue
Association: protein-tissue associations from automated text-mining of biomedical literature
Measurement: association by text-mining

1: The portion of the vertebrate central nervous system that constitutes the organ of thought and neural coordination, includes all the higher nervous centers receiving stimuli from the sense organs and interpreting and correlating them to formulate the motor impulses, is made up of neurons and supporting and nutritive structures, is enclosed within the skull, and is continuous with the spinal cord through the foramen magnum. Also named encephalon. 2: A nervous center in invertebrates comparable in position and function to the vertebrate brain. (BRENDA Tissue and Enzyme Source Ontology, BTO_0000142)

Genes, continued:
GPR62, YY1AP1, ANAPC4, FBRS, RIMBP2, KRT79, GPR153, FKBP7, FKBP9, ACSF2, C1QL3, PPP1R16B, INPP5F, GIPC2, CRTAM, RPL28, RXYLT1, LIN7B, NR1D2, MMP28, MIEF1, AGRN, RNASE13, THUMPD1, BCAS1,
STYK1, FBXO5, IL36B, GFPT2, ILDR2, NAA25, SPANXD, FABP12, RO60, PPP1R7, FKBP6, KIF26B, MUC6, EPCAM, DNAJC19, ATG4B, RAB17, STRIP2, KIAA0586, DOHH, BMP15, TCFL5, SLC9D1, ADPRHL1, PPP2R5B,
SRSF10, TNFAIP6, APBB3, EMC3, RSU1, PKP4, FKBP3, ZNF644, PRDM12, PSMC3IP, GPAA1, PCMTD1, POU3F1, TUBGCP5, PDCD5, CARD10, XKR4, SLC22A23, KIN, TRBC1, CEP170, ATP10D, NDUFB9, TTC19, ITM2A,
MOAP1, UBE2D1, TAOK2, HLF, SLC17A1, LIX1, PLXDC1, RAP1GDS1, TNFRSF14, SAMD9, CLDN22, TAF15, ARL5B, TIGAR, PML, PRRX1, NSMAF, OR52L1, OR2J3, OR2J4P, ASB12, OSCAR, SCN3B, AOPEP, INHBB,
GNA12, DNAAF2, TMOD1, ZNF385A, IKZF1, EPYC, TPD52L2, PRKACA, SH3RF2, TMEM176B, WWC2, TRPM2, ACOT12, AGXT2, WNT4, PREX2, ADAM21, TBC1D22A, KCNMB2, WDR38, SVOP, GUCY1B1, TRIM26, LENG8, STXBP5,
CAPN7, LY6G6D, LY6G6F, TMEM40, IFT88, TRIM9, PDCL, GABRR1, DLX2, AURKC, GPR143, STAM2, IFNL3, ZKSCAN4, ITGA11, TSPYL5, PGM3, PDE4DIP, TNFSF14, SLC9A4, FKBPL, COL11A1, BRD4, RPL10A, CYP4X1,
MYLK3, GOSR2, COX4I2, RIN3, SNIP1, EPB42, RTN4IP1, CDK20, SLC25A24, ERBIN, FLI1, BORA, KCNK5, GORAB, SHROOM3, NEURL1, ERO1A, LYRM4, CLPB, NIPSNAP2, PRH2, COX17, MMP23B, EHF, RBM45,
TMEM144, SNRPB, CDC25A, DCUN1D2, TRPM1, CLNK, COL27A1, HMGN2, MKNK2, NELFB, MPZL1, SBK1, FSTL3, FNDC3B, USP33, KCNT2, USP9Y, PLPP3, ABCF2, SNX12, VPS54, CD27, PKP2, EMP2, STYX,
MIR19A, CHST2, HCFC2, ATP1B2, AICDA, MRPL19, MPPED1, EFR3A, SEPHS1, IER3IP1, XYLT1, LSM3, BUB1, GPR27, VEPH1, MIR15B, TDG, LRRTM4, CLK3, CPA5, NHLH1, PIN4, NEIL2, DDX53, RPS27L,
CTXN1, CASP4, PRX, IL12RB1, TFEB, MRGPRE, FNTA, GPS1, DEK, SMCO4, RCOR2, CNPY1, RSPH9, MYO9A, RPS4Y1, IGHA1, ZC2HC1A, CCNL1, SCNN1A, CPM, RGCC, FGF12, LINC01551, PBXIP1, CRTC2,
GNPTG, MT1X, FNIP2, CBX4, ADAMTS20, MALRD1, CAPN14, NUB1, GPR78, HDAC10, ABCA5, WSB1, ARHGEF2, RAP1GAP2, ADCK2, GNAI2, DYRK4, IRGC, DPY19L1, PTPN4, PSME1, TMEM237, MT1F, PUS10, RHCG,
PSMD1, YIF1B, FEM1C, CLTA, MALL, SPMIP3, PHF21A, RFNG, IQSEC3, RASSF4, SIGLEC10, LGALS8, CCDC68, FOXC2, GDAP1L1, SLC35F2, EXOSC5, STAP1, SEC31A, MCM5, CKAP2L, CDK9, ITGA8, ITGB6, IFNE,
AP5Z1, SDK2, DMXL1, CXCL16, OGA, CTSK, WDR1, EIF4G3, DAPK3, SUCLA2, CSHL1, PSMC5, GPR4, IL13RA1, NHS, GTF2H2, CDIN1, TMCO5A, PRPH2, FERMT1, FRMD5, JAML, OPN1SW, DNAJC13, PJVK,
FBXO3, FKBP10, DPEP2, CNIH4, SUSD4, PHC1, ILDR1, IFI44, LSM5, ACR, NRBP2, PSMC1, RBBP5, ECT2, SWAP70, ORC1, PRDM6, ITGB4, DLEU2L, PHF10, TSPYL4, PPCDC, MAP3K7, AP5M1, OVGP1,
STC2, SCAMP4, DYRK2, OGFR, MIDN, UBR7, SLC52A3, SLC2A3, HTRA3, MAPK8IP2, LCMT2, NACA3P, MCM3, PPM1L, DRC8, CRPPA, PHF3, FERMT2, MIIP, SORBS2, SFRP4, KANK2, SNORA25, STEAP3, ANAPC16,
RBM23, LMAN2, EVC, CES4A, RERG, UBE3C, NAPG, DYNC1LI1, HLA-DQB3, PIEZO1, IL17RC, FBLIM1, PRRC1, LUC7L, RPS12, INSL5, NICOL1, SPEF2, TOM1, UMODL1, CHST9, MCM6, AAK1, CPNE5, FBXO8,
CHIA, TAS2R5, CHRNE, TSC22D1, SYT15, MPV17, AARS1, BPIFA2, NDUFA8, VBP1, NKD1, ETV1, MPG, RFX5, LTBP3, EML2, MLLT3, MARVELD2, SGCG, KCNJ15, MAP3K9, GPC6, RAB40B, WTIP, LRRC3B,
MCCC1, CSNK2A2, PEX13, PNISR, RB1CC1, TBC1D32, MT1H, TMCC3, UBE2E1, STK26, VPS4A, SLC22A5, ARPC2, PPP1R10, SIVA1, PACS1, SDHAF2, SCRT2, STAG2, TEN1, MIRLET7C, PDCL3, GCHFR, PDIA4, LIPI,
HMCN1, OR5AN1, HELZ, SPRR1B, UBE4A, NUTM1, NOP53, LHFPL5, IRGM, FBLN5, NEDD1, RPL4, HECTD2, SGPP2, GPS2, AMN1, C9orf78, ACER3, PCSK4, LOC102724852, SAMD7, KLF8, GPCPD1, ZDHHC13, TNFAIP3,
TPP2, SVOPL, TERF2IP, SMC1A, NPY4R, CABP2, WNT8A, RACGAP1, CTHRC1, PRAMEF6, CDC42BPG, C10orf88, PTGR1, SSRP1, TAS2R13, NKX6-1, ACACB, EPS15L1, RASGEF1B, SMARCAD1, RASSF7, RUNX3, S100A11, KIRREL1, SSBP2,
EVX1, TOR1B, MT1A, RNF216, SCGB2A2, MARCHF6, KLC3, COBLL1, CAB39, HFM1, DCANP1, PRAF2, HNRNPM, MMP21, POLA1, NINJ2, HIF3A, SKIC2, SMTN, KCTD21, TOE1, AP1M1, LSM7, NAV3, ST7L,
AP4E1, NRIP1, MYL11, KRT83, USP37, RHBDL3, ERAP2, SALL1, MXI1, CFLAR, LAX1, C12orf57, MIR10A, ZNF296, HOXC6, VGLL3, GMIP, OR4N4, GDF2, MYO18B, PTCHD1, NRK, RAB28, BCLAF1, NUDCD3,
CHRDL1, UCHL5, TRAIP, CCNT1, SLC39A3, CDC50A, RPL5, PSMD13, DDOST, CD109, NDC80, UBA3, HNRNPR, STX5, NHEJ1, PPP1R14B, S1PR4, DCXR, LIPK, SUPT5H, HMSD, PAQR9, RNF123, PLA2G3, KRT31,
RIT2, MIRLET7D, BLNK, KCNK1, TTLL8, NTHL1, NLRP5, RXFP2, CHSY1, JAK3, TPGS2, ITCH, SLC39A10, ABCB7, ZNF512B, ZZEF1, GPR150, TEAD1, ACSL3, RPS9, CLEC7A, SLC37A4, CERKL, SCLT1, ARSJ,
UQCRFS1, DYSF, ZBED4, SLC13A4, NECTIN4, HHIPL1, MED14, AGAP1, GTPBP4, DDX47, SLC30A5, LDB2, MMGT1, CHRM5, PPP6R1, RPS27, MRPL48, ALKBH2, EIF5, RSRC1, TRIB3, SLC29A3, TNK2, SAP30BP, SRSF5,
BLOC1S2, SCNN1G, ATP4B, SLC39A4, SLC22A4, PIK3C2G, ABCC6, WDR83, MLANA, FOXE3, LEMD3, RIMS3, SMAD6, MYO3A, SNX25, ZDHHC2, MYL12B, DYNC2LI1, LTBP2, RASSF10, CEMIP2, DDX20, MATN2, EPHB6, LGR6,
PAIP1, DZIP1, GTSE1, ATP5MC3, KIF13A, RFC1, SLC25A13, SDK1, CARF, TPRKB, VPS26C, LACTB, RRH, PPP1R3F, FAM162A, AKAP11, RRAD, PSD3, LRPPRC, COL9A1, CASC3, BBS4, SHB, SNX3, RNF17,
PLA2G4C, DOCK4, TRAP1, SART1, CPNE1, DYNLT4, LTA4H, ELP2, GPR75, TTC9B, PMPCA, VAV2, RETNLB, TTLL6, GSDMB, PROC, TULP2, SLC39A6, ADGRE2, LYPD6B, MIS12, LTBP1, SYPL1, PTCD2, CCT4,
INTS4, PRG2, KATNA1, PDIA6, PRPF39, ARL15, PPM1M, GNGT2, TRIM33, DIPK2A, PAWR, CEMIP, PLVAP, DCBLD2, RAB2B, ITSN2, FICD, EMC10, TBC1D10A, EFHC2, WNK4, ULK4, UQCRQ, RNF19B, SLC35B2,
GNB4, PIK3R1, SLC38A7, CFHR1, PHACTR2, ZNF746, SH2D5, MAP3K3, ATAD3B, SNRPA, MATR3, MPP4, PSME2, GNG12, ALDH16A1, ATP23, SPIN3, SPAM1, TRIM67, PDZD2, VGLL2, RERE, UQCRC2, LHFPL3, CRIPAK,
SH3BP4, CNMD, TTC34, ABHD12B, RDH8, YTHDC1, TTC12, ITGB7, AJUBA, DPEP1, SHISA6, HPCAL4, PAQR6, ARPC4, ABCA12, N4BP3, FRAT1, B4GALT3, CROCC, SNRNP200, B4GALT2, ULBP2, ANKRD49, CTPS2, KDM4C,
URI1, LMBR1, ANO8, SNX15, KIF21B, S100A3, SFMBT1, SPRY4, SLC38A6, AK2, SRA1, RNF146, C2CD4D, BAGE2, TIMM13, TFF1, CCDC8, MOB3B, NOB1, FREM1, PGD, VAV3, SMAD1, OXCT2, GBP1,
GNB3, MIR183, LIN9, RPL37A, KLRG2, TPM4, CLEC2L, FOXK2, CDC42EP4, TAOK1, HYAL2, KHK, CORO1B, LSM10, TPCN2, SPZ1, TNIP1, PLSCR3, GET1, ZFP2, RUVBL1, WDR18, DDX23, TMCC2, MEGF8,
ORC2, TAS1R2, SLC7A6, SLC8B1, MINPP1, UBR4, LCA5, PHACTR3, ARHGAP44, RAB24, IFNL2, PCGF2, BDP1, CCL8, GEM, PIP, TBX21, MOSPD3, BCCIP, IGLV3-10, PPP1R13L, C11orf21, DERL3, LPCAT2, AQP11,
CALU, MXD1, UTP3, AEN, NEK6, G2E3, TAS2R50, RASSF5, POLR1C, HGD, DMRTA2, GEMIN7, MLST8, MAD2L2, DNPH1, NARS1, IL16, UNC119, NPC1L1, TLE6, ART1, NOD2, GPR26, MTA2, TMEM132D,
NDUFB1, CTDSP2, SPI1, GBP3, RGR, ITGB5, LMCD1, FKBP2, FBXO25, AP4S1, ZAR1, EML5, RBBP4, RBMS2, KCNK17, ATE1, CACNG7, NPHP3, PSMA1, ATXN2L, CXCL5, RGS9BP, SLC15A1, GTF3C1, HHAT,
NFYA, HDAC8, CYP4B1, TPPP3, PARP9, MED23, GSDMA, BCL3, DRP2, SCNN1B, PGA3, PGA4, MPHOSPH8, NEK7, RNF139, CES1P1, ROBO4, FBXO38, YBX3, GLRX2, ARFGAP2, NOL12, FABP9, LRRC41, FER,
AKAP8, PIR, ABL2, TNFRSF9, PDGFD, TPM2, MED13, PAQR5, PPOX, SLC6A16, PARP3, OXA1L, KLF11, KDM7A, ATRIP, LENEP, DOCK9, PPT2, ENC1, GJB5, CDC42BPB, ACSBG2, IFNL1, UTY, HSD17B8,
MIR130B, HS1BP3, SLC30A6, GCOM1, MIR133B, HGSNAT, GTPBP1, FANCC, RCAN3, GLYATL1, MAST3, SOX18, ACP5, CRCP, DMWD, UQCRH, ICE2, HSPA12A, IRAK4, CAND1, BUB1B, ADAMTS5, CCNG2, DDX43, SIN3B,
MAP3K2, YARS1, CDC73, RGS1, TSPYL1, APOL2, CAVIN2, HCLS1, EARS2, RRM1, HINFP, SRMS, COPS3, FEM1B, GUCA1B, CACNB3, C9orf40, CARNMT1, ZBTB35, TFG, DORIP1, TMCO1, MMACHC, EPHA10, ZDHHC9,
IER5, TMCC1, SMARCE1, DYNC1I2, MFNG, NUDT9, HAVCR2, HERC5, ACT, PUS1, HSPB6, WASHC5, SLC4A1, MT1G, PADI6, SLC30A8, HOXC11, XPO6, AFF1, ALPK1, UBE2L3, MTCH1, TGFA, TFR2, CHRNG,
LAMB1, POTEF, ESS2, CHST1, RILP, UBN1, TULP3, MRPL58, CLDN16, RAPGEF6, KRT15, DIRAS1, NEK1, SLCO2A1, SLC6A12, ATP1A1, MTM1, GAGE12F, FBXW10, DUSP2, ATP5F1D, SPC24, LSR, CH25H, USP39,
GRSF1, BOK, MT-ATP8, POP4, LRP12, EIF3K, TWSG1, TSLIG2, MED17, NAA15, ATAD1, FGGY, PRPF18, NEIL1, IGSF9B, PSMA5, F8A1, F8A2, P3H4, MATN4, CD101, HIBADH, CITED4, ANO6, ETV7,
DISP3, SLC35B4, CAPRIN2, EGLN1, RALB, ARHGAP5, PAAF1, SBK2, MAP9, TTLL1, HYI, TINF2, FBF1, GREB1L, DOK3, ARSG, RASGEF1A, LATS2, ABI3, HOXC4, TOLLIP, FBP2, CCL15, ZPR1, FAM20C,
ZWINT, RPS8, MMP19, CHORDC1, SPRR2D, C11orf40, HLA-DPB1, SPRR3, CR2, PRMT5, RBM17, RPL24, MSRB2, OIT3, ANO10, RPTN, SNTG1, ANXA3, CETN1, PPCS, PRPS1, EIF4A3, APOA2, MNS1, RPL11,
SMC2, MYO18A, RAD18, EXOSC8, SP100, CAPN6, OGFRL1, GABRR3, SAA4, ST6GALNAC2, ANP32E, TRAK1, FAM120A, FAM107A, TRPS1, C1QTNF8, EIF2AK2, CELF3, CLDN6, MREG, GCSH, RSAD2, COL19A1, SNX10, CES2,
NXF2B, HOXA6, NXF2, CACNG4, ARSL, MEGF9, TACSTD2, OR4M1, PXDNL, SPATA13, USP19, EHBP1L1, POLR2B, MRPL12, ERCC4, TRIB2, NFE2L3, PRPS1L1, MIA, ZFP36, SFXN4, RNASET2, ESRRB, SLC4A7, HR,
ELOVL7, MANEAL, CCT3, GMEB2, PPIB, MLXIP, CSRNP3, MORF4, ETV5, PPL, IRF9, CMPK1, RNF2, NIPA1, LONP1, MKNK1, CCDC88C, RPL26, HBE1, DLC1, BAK1, DDX4, BHMT2, ENDOD1, LLGL1,
MCRS1, CAP1, MEOX2, PPM1A, UBXN11, NCOR2, HOXC10, SORBS3, FAF1, ADIG, PKD1L2, RBM28, RETREG3, GALNT13, HNRNPH1, RAB35, DNMT3L, TEX261, PARP15, BICD2, NSFL1C, RPP25, MAGOH, GLE1, ZEB1,
PTX4, NAPSA, RAB34, TEX2, ZNF585A, ZNF585B, IRX1, GAS2L1, FLG, ODF4, PLCL1, MRPS16, PCDHA10, ANO4, LACRT, AK3, TNFSF12, CCSER1, RDH12, RARRES2, GGN, DUSP15, PDK2, UBA6, TNFSF9,
SLC25A11, INTS11, KRT18, ASXL2, EBI3, COTL1, USP5, RHBG, BLOC1S3, DFFA, TPR, ZW10, MAGOHB, HSPA14, SDCCAG8, SERBP1, SESTD1, DNAJC3, KPNA4, COL4A3, THOC6, RAD21, MYOM3, RNF25, SLC9A2,
HCCAT5, OSTC, BANP, FUT7, NFKBIE, DHH, ERCC8, SP2, FAM53A, ESYT1, B3GALT6, DNAL4, RAB29, ANGPTL6, RNF112, EHMT2, ORC4, SCYL1, CETN2, PDCD1LG2, FASTK, RRS1, KAZN, FSD1, LYST,
MORC1, CAVIN1, ZNF292, LMOD2, BCKDK, SGK2, SLC16A6, NACA, NUDT4, PLA2R1, GNB1L, NME6, VPS33A, CIAO1, CPEB2, AP1AR, NUP88, ORC3, XRN2, DLG5, PLCH2, CREB5, LMNB2, ASB16, RUBCN,
SULT1A3, MAP1LC3A, ACTR3, EIF6, HSPA6, WNT10B, APOBEC3C, NRM, PARVA, SAE1, MANEA, RAB4B, MYO1D, NXPH4, KAT8, TMEM51, MBOAT7, NUDT6, SFXN2, TTC21B, MED31, UBE2D3, OR51E2, DNAJC15, SZRD1,
RAB11A, PDLIM3, NLRP2, CBX7, SECISBP2, CD164, SRPK2, CLDN9, CARMIL1, LPAR2, AFG2A, DBNL, NDUFA10, DGAT2, PSME4, RECQL, TCF19, EXOC8, NDUFA12, PIGF, MBD4, ESCO1, ERRFI1, STAC, MS4A3,
UBE2M, RAE1, CNPY3, MED21, CDC42EP3, SLC31A1, PCDHB4, CARNS1, KRTDAP, ZC3H12A, NR2F6, TNRC6B, RTL9, SPINK1, CSMD3, STK40, TAS1R1, CDK17, AARS2, CNGA4, COL5A1, MIR192, BEND6, TLNRD1, DDHD1,
SUV39H1, DSC2, DACT1, DLK2, SPRR1A, CRNN, ATP5F1E, MTERF4, FOXK1, PI4KA, TOM1L1, HMG20A, TAAR8, ZFP62, SUSD2, AKAP6, CSE1L, ALG9, NSUN2, FRMD6, PHPT1, PRORP, IL2RG, SHKBP1, IQGAP2,
HDX, KRT19, IFNA8, KCTD3, FFAR4, SIAH2, PABPN1, CLIP2, VASN, LRRC4C, HES2, VIL1, HJURP, SQOR, CLDN10, PLEKHN1, PES1, DCLK3, TMEM259, CCL18, MYBPC3, ATP1A4, SEPTIN14, MIER1, MAML1,
ULBP1, LRRK1, TNFAIP2, SCO1, SETBP1, CLDN2, RIN2, SNAI1, IGKV3-20, RPS19BP1, BIN2, ABCB5, LILRP1, CEMP1, FAIM, GCC1, HTRA4, ONECUT3, MIR95, MEMO1, DNAJB2, KRT14, PIWIL1, OTOA, SAMD1,
POTEH, PPM1B, SMC3, ITM2C, MFRP, VGLL1, PHF12, RHOXF2, GJA10, DBNDD2, TBX10, MMP15, BMP8A, SLC43A2, ZNF462, BIN3, PMEPA1, HEPN1, ACSM2A, PNN, MANBA, TSPY1, PHC2, HPSE2, KCNK13,
NKX2-8, SPCS2, FLNB, ANKDD1A, PCDHA13, EIF3M, TAS2R10, RNMT, XYLB, CRIM1, ABCC11, ZBTB48, ZP1, FOXJ3, PPP6R3, GPR183, TAF2, PGLS, NUFIP1, DERL1, RAB13, SMARCC1, CYB561, API5, TFDP1,
UBTF, SLC27A1, TLR5, PLAGL2, SYNJ2BP, CCAR1, MAPKAPK3, SECTM1, PCBP1, STEAP2, DDB2, CDK10, MUC2, ANXA11, REG4, RNF135, POLD1, ST6GALNAC4, SCAF11, ACAP2, REM1, CST6, ZCCHC7, VGLL4, RBM4B,
LILRA3, CERS6, GLDN, CTAG2, ETFDH, NDUFA9, LSM4, SFXN1, SLC39A7, D2HGDH, DOK5, GALNT15, DECR2, CASP5, SRP54, SNX14, MEGF6, ANO1, FKBP14, CUL4A, CCNL2, DUOXA1, CCNH, RAB33B, TOMM20,
FOXJ2, FLNC, ARSD, LPGAT1, PIGB, RPL19, IYD, YAP1, UBD, CYP20A1, ENOSF1, TCF7L1, ACVR2B, MICB, STAT4, CAGE1, POLE3, SELENOT, CETN3, TAB1, MRGPRD, EXOG, USP25, MIR27B, CTDSP1,
HOXD8, DNAAF19, C3orf18, FBXL17, USP6, PZP, KIR3DL3, G3BP2, GSE1, INPP4B, RSPO3, SLC25A40, RPL26L1, ZDHHC14, SAMD4A, HIPK3, CDHR1, FOXRED2, NDRG3, UHRF2, MTA3, RFC5, ZP4, LGALS12, C2,
AHSA1, OR51E1, PARP14, ARFIP2, LASP1, DSG2, SEC61A1, MMP20, P4HA2, P3H1, BIK, KCNA10, PPP1R2, MYH7, LILRB2, RPL32, HLA-DQA1, SNX17, ZNF354B, MAPKBP1, ATOH8, RAP2A, PSTPIP1, PLEKHA7, CARM1,
LRRN2, RNF20, ELMOD2, SH2D1A, FBXL2, NDUFV3, EBF3, RFC3, TAS2R1, ZCWPW1, MTF1, PLAA, SIGIRR, MAP3K8, OSTF1, IGSF9, PLA2G12A, LRG1, METTL16, MAP6D1, ZNF395, TECTB, TM4SF20, DKK2, ARFGAP1,
HOXB6, CHST14, CTAGE1, RRAGB, FGD4, WDR6, SESN2, IFT57, IGSF11, ZFAT, ZC4H2, TAGAP, JARID2, NHP2, MAP2K2, CCL11, RPL10, CAPN10, DSG4, NFKB1, AAMDC, DRC10, MYF6, AGPAT1, CFHR3,
IDI1, MCC, GFM2, LIN37, SOCS6, CHST12, TEAD3, HAS2, MOCS3, GYG1, HNRNPUL1, H1-6, HRG, NAT10, RPP21, RAB33A, SMYD3, NEB, LRBA, TPD52L1, VPS13D, ARHGEF25, ZNF91, TKFC, SDF2,
BAALC, SAMD11, SAFB, FBXO45, RENBP, TAF12, ATP5F1C, IPO13, KIF1C, MAGEC2, GCA, RAX2, SNURF, IL6ST, RAB20, NOSIP, GNA14, ECHS1, RAD54B, PTPRK, HYLS1, SPINT1, SERPINA9, GPC2, DTX1,
UBE2F, GABRE, IL18RAP, IL24, CALCOCO1, MPC1, SPOP, EHD3, LMBRD1, MKLN1, NR1H3, ENOX1, CADM4, ARHGEF40, PDE12, SHOX2, ACAD11, BNIPL, ZNF77, PAK6, MIR191, SLC13A5, RFPL1, RAB32, TESC,
IL27, IGKV1-5, FBXL4, UBA2, DAB2IP, CA5BP1, TMEM25, JDP2, ECM1, UBL3, ZP2, SGMS2, CCL17, ANKRD26, PPP1R3A, BICD1, RPN1, FAR2, GTF2H4, ACAD10, LECT2, PRMT3, TLN2, PLPP1, HACE1,
RGL2, ANAPC10, GJA3, TASP1, VASH2, BNIP1, NID2, PAPOLB, GPR137, OTOR, SUMF2, B3GALT1, FBXL15, TDRD6, ZBTB25, CCDC18, XPNPEP3, POLE, MYL2, MED28, ADRM1, BIRC7, RAB40AL, TNFRSF4, OPA3,
DLX4, HOXD9, HLA-DRB5, LAMTOR5, KIF27, REEP1, DNASE2B, ST18, POLM, MAGEA2, HLTF, TAF4, WDR35, TPPP2, SLN, ADSS2, NREP, ZFP42, PAK4, KAAG1, ACTC1, MRPL38, TAX1BP3, PRDM1, PRAME,
MOCS1, PMVK, CLEC4A, EPDR1, SCGB3A2, MMP17, HDGFL3, ATP5MC1, MYBL2, MYO9B, SMARCD2, IPMK, WDR36, HIC2, DAZ1, FBLN1, MTFMT, CCL22, UGDH, RPL30, RAPSN, ONECUT2, EP400, RDH5, RSPH1,
MSMO1, VRK3, DAZ2, PRDM10, ANAPC7, CDK2AP1, LRP3, HOXA9, ZNF135, SHOC2, PCDHA8, FBXO2, SLC25A37, CROT, DUSP3, SMAD5-AS1, ZFPM2, CYB5R1, CNIH1, CABLES1, BIRC6, GPC3, TRIM15, TRIM10, FCRL3,
NFATC2, WNT9B, SDC4, SEC24C, GLDC, PHF20, HOXD13, UBE2C, SBNO2, CFDP1, HLA-DPA1, ANAPC5, EI24, CSNK1G1, MIR203A, FOXS1, H1-4, MARCHF3, LCOR, RNF11, RBBP9, PRR14, C2CD4A, TPST1, LINGO3,
ATR, MIR96, PLSCR4, FCGR1BP, AZIN1, STRC, STRCP1, FREM3, ASH2L, FANCA, NLRP11, MINK1, CNN1, PASK, VEGFD, ULBP3, FGG, C8A, MPL, HOOK3, XPNPEP2, DGAT1, GPR135, PKP1, RNH1,
PDCL2, PDP2, POU6F2, PCYT1B, IPPK, TRRAP, RBBP6, UBE2G1, TENT4A, AMIGO2, CHAF1A, PMF1, HILPDA, FGB, IFT80, NUBPL, TRIM5, ABRA, ZFY, ZNF318, SSX4, SSX4B, SRPK3, SMTNL1, DDB1,
SEPTIN7P2, VIT, AZGP1, S100A2, SSR4, LOXL1, DNAAF11, GALNT12, LNX1, SPIN4, SLC28A2, TJP3, GCFC2, COQ7, NEK4, IRX4, RAD54L, ATG3, RPS17, C1D, NR2C1, FLT3, FYB1, UQCRB, RUVBL2,
CDKL3, GCAT, RFXANK, PSMB1, C4A, LCAT, LSM1, GZMK, MUSTN1, SALL2, MAP4K1, HIPK1, CDY1, DCP1B, DOK1, ARFGAP3, DOK6, SIGLEC16, MYCLP1, HEBP2, CCNE2, METTL14, PRELID2, CCT6A, CTDP1,
ABCG5, ATP6V0E1, PPIE, HEXIM1, CCNA1, PAEP, WBP2, ADAMTS8, ESD, WRN, NAGS, CAB39L, FBXW7, TMUB1, GOLM1, BAG4, FAS, GNLY, BLK, CCL19, GPRC5A, GOPC, EXO1, GPR148, TSPAN32,
KMT2E, IGHV4-39, TRIO, MIB2, CHKB, TUBA1B, GATC, HLA-DRB4, DPCD, JUP, PTGER1, PCOLCE, AKR1B10, CREB3, MMP26, MYCBP, EVC2, SNX5, PINX1, DKK4, CNDP2, BOLA3, MUC3A, PRAC1, APOC3,
MSH3, KLHL20, HLX, DMRT2, GSTT2, CBX1, STX11, UFD1, MTMR2, CYP2C8, CT45A1, CTCFL, SULT1C4, INPP5B, FABP1, GPR35, VPS41, SMARCAL1, LHFPL6, ARID4A, KRTAP1-3, MAGEA3, MIR25, PRCD, DPY30,
CPNE3, GSTT2B, MADCAM1, SLC22A10, C9, MAPK4, TBXT, GFRA4, IGHM, KRT75, SLC35E2B, ARL2, OAZ2, CD33, H3C13, H3C14, H3C15, CD7, ARSI, GRHPR, RANBP1, KRTAP1-1, ADGRA3, KIFBP, ARHGEF10,
PEX1, CYP4V2, PGM5, ATP2A1, TRDMT1, TRO, SF3B2, ARIH2, KLK9, TM4SF5, BMF, TREM1, CCNDBP1, FHL1, PEX26, RAD9A, MS4A4A, PRAMEF12, CYP4A11, CUL4B, OR1E1, NEDD8, C19orf48P, PCSK5, DEFA1,
RPLP1, CDX2, PDZD4, LGALS13, EIF3H, TPMT, RASL11B, SUZ12, IFIH1, LBP, HSD17B1, CNN3, PA2G4, DUSP4, TRIP6, TNFSF8, FREM2, AKAP10, ALYREF, PI4KB, PAPSS2, CD58, HNRNPL, ZNF148, SLC14A1,
UVRAG, CLEC11A, SAA2, UBE2V2, PARVG, SMARCC2, CCDC91, LAMC1, USO1, ITGB1BP1, RNF7, GREB1, LIAS, SCAMP3, CCT5, FCMR, ASH1L, NR1H4, PFKFB2, DYNC2H1, SLC26A4, OXSR1, PRIM1, DNAJC14, RYBP,
SCARA5, RGS18, PTPN9, HEYL, CTRC, EDC3, CD248, PLCE1, PLS3, RAET1E, ABO, SPTSSB, LAMC2, AAMP, HOXA5, SCGB1D2, PSMD7, MKS1, POU2F2, DMAP1, FCGR3A, ARPC3, ALDH1A3, EIF4B, ABCC10,
MCF2L, SPATA21, INPP5D, SH2D3C, PEX2, RHOU, GALNT9, ESCO2, MAGEA8, MPEG1, ATP2C2, RAB25, GANC, IL31, SH2B2, MIR214, EME1, ZMAT3, CCDC3, FAF2, VASH1, MIR223, LTV1, TCERG1, SLC22A20P,
ANO7L1, CDK13, TREML2, ENAH, CHEK2, RAD52, FCGRT, PRKAA1, UNC50, KSR1, OLR1, PTGFRN, ZBTB32, SH3BGRL, NMD3, UGP2, TMPRSS11D, SUMO1, COL9A3, MUC13, SPINT2, KCNG2, BPHL, SLC36A3, CALCOCO2,
SHC4, TSPY3, TSPY10, CYBRD1, RASA3, FETUB, CBR3, LGR4, GDAP1, PROM2, SLC6A19, KCND3, HS3ST2, TFDP3, GDF6, KLRK1, CTC1, GP2, ACSL5, ELOVL2, CFI, ANLN, PHLDA1, TADA1, SERPIND1,
POLB, LEFTY2, CLCN4, CFAP74, CIDEB, KIR2DS4, FXYD3, CCDC27, RFC4, IGLV2-8, RPL18, HPN, BCAS2, IRF2, INVS, ZNF266, ZFAND3, BET1, UPB1, ADAMTS9, FOXQ1, KLF15, SLCO6A1, TMC6, ALOX15,
CYP2S1, CCN4, CLDN18, EVPL, SNX8, MST1R, VARS1, MLH3, CSDE1, HEATR6, GABRP, HMGN5, POSTN, RAD51C, RAB27B, RNASEH2B, OAZ3, SLC25A23, HMGN1, MIR31, ASB3, STOM, GDPD5, RPAIN, NEBL,
ERP44, UNC13D, REPS2, EXT2, IL5, IRF5, TSPAN12, HBP1, SF1, SLBP, DLX3, IL33R, IGHG1, MYL12A, MNDA, SRPRA, TPRG1L, CDC42SE2, ITPA, CITED1, PRELP, STK17B, PTPRJ, CCNB3, COL3A1,
SYDE1, UBE2N, DDX46, LPIN2, IGSF6, SLC9A3, BUB3, NLRC4, NUAK1, TNFRSF25, PTGFR, ARHGAP31, CD82, LETM1, FBN2, CHAC1, GJA4, UQCR10, IL9, ZNF79, CD8A, ITGA5, GLRX5, PTPRA, SLC25A1,
STK36, CNGB1, SCEL, C1QTNF12, PTTG3P, SEC24D, AMOT, MBD2, MIR210, SH3GLB1, CDK12, EME2, SETD3, RRM2, NDUFB3, LDHD, QPCTL, CDK5RAP3, NUCKS1, ARHGEF26, IFT70B, UFM1, CCNC, PRAMEF20, PFN3,
RPS4X, AUH, MAGEA12, OAF, TBX20, LIPA, GJA5, CD14, ALDH9A1, C1QC, STATH, MRTFB, CXCL6, TRPV5, OLFM4, CD70, PFKFB1, ST14, LEPROT, SETD7, UQCRC1, PDSS2, SLC7A8, DDAH2, GNGT1,
ARL13B, SPX, EPN3, TNFRSF10D, ALG10B, FRK, AS3MT, FOXR1, MAP3K14, AHRR, KRT4, CD1C, ARPC5, AIM2, NUPR1, SERPINB2, CEL, WDR5, GNA13, DAAM2, FRAS1, SLC16A8, COBL, NFKB2, PSMA7,
HERPUD1, PPAT, CAPZB, HOXB7, DEFB1, HNRNPCL1, ZNF197, LOXL2, PLAG1, AHNAK, STAB1, KCNJ1, MEP1B, SERTAD1, PELP1, CLEC4M, NFRKB, PSMC3, PAICS, MEP1A, ALAS2, FCN2, CDY1B, CHRAC1, SLC50A1,
GAGE12I, EGLN2, PIGA, XRN1, OR10T2, DRG2, MAPKAP1, MSLN, GNPNAT1, CRTAC1, SPDEF, RNF5, SIGLEC1, CGB1, LAPTM4B, VOPP1, COL6A2, SS18, NLK, CIP2A, COL7A1, SYNE3, ADAT1, MAP3K15, CD79B,
TFAP2C, TLR6, KCNIP2, RTRAF, CTBP1, RBL1, PDCD7, CHMP3, DAZL, PBRM1, RMDN3, UBA7, MASP1, HNRNPAB, ABHD16A, SEMA4F, TTC29, NADSYN1, RAB12, PRKCSH, IL10RA, UACA, TMEM59, HLA-DQA2, TOP2A,
GRHL2, F13B, PDZRN4, PPIC, NUDT15, RNF41, CHURC1, EXOC7, ETV2, ACTG2, FAM161A, GPHRB, OMA1, COX7B, RUFY3, MYH9, ADAMTS18, OR5K2, HIF1AN, CDC16, TRAPPC6A, SASH1, HSD17B7, SCAND2P, HBZ,
ONECUT1, TNS2, CAPN3, GPR65, ACAD8, AREG, IL17C, MTMR9, HKDC1, RAD51B, CGREF1, PRUNE1, NME7, BARX2, MUC15, ATP6V0D1, MAPRE2, LAT, LAG3, DSC1, HBS1L, ELMO2, CHCHD4, TP53BP1, ALDH18A1,
CAMSAP2, MLLT1, PCBP4, CDC123, ZSWIM2, GPRC6A, ZNF219, TNFRSF6B, TRIAP1, MYO15A, FGF11, DSG3, CDH17, RASGRP3, PACSIN3, KIR3DL2, PCDHB16, SLC4A2, EIF3A, GJA8, FERMT3, SPTLC2, HLCS, PHLPP2, THBS3,
USP8
